Organism: Rattus norvegicus
Source: miEAA, GO Annotations indirect mature

microRNAs (4):
rno-miR-144-3p, rno-miR-203a-3p, rno-miR-344b-1-3p, rno-miR-195-5p

microRNA set: defense response to Gram-positive bacterium (GO:0050830)
